# oxo-acid-lyase activity

Organism: Candidozyma auris
Source: Gene Ontology annotations
Aspect: molecular function
Evidence codes: IEA electronic annotation

Catalysis of the cleavage of a C-C bond by other means than by hydrolysis or oxidation, of a 3-hydroxy acid.

Genes annotated directly (3):
- CJI97_000379: enables, IEA
- B9J08_003874: enables, IEA
- CJI97_005300: enables, IEA

Further genes annotated to more specific terms (1):
CJI97_003449

Identifier: GO:0016833
Synonyms: oxo-acid lyase activity; oxoacid lyase activity
Parent terms: is a carbon-carbon lyase activity
Child terms with annotated genes: anthranilate synthase activity (1); isocitrate lyase activity (1)
